Organism: Drosophila melanogaster
Source: Alliance of Genome Resources disease annotations
Evidence codes: IEA electronic annotation

Associated genes (5):
- Btk (Bruton tyrosine kinase): implicated via orthology, IEA based on Btk (Rno)
- CG11843 (uncharacterized protein): implicated via orthology, IEA based on Cfd (Rno)
- CG16998 (uncharacterized protein): implicated via orthology, IEA based on Cfd (Rno)
- CG30414 (uncharacterized protein): implicated via orthology, IEA based on Cfd (Rno)
- CG43336 (uncharacterized protein): implicated via orthology, IEA based on Cfd (Rno)

Disease: arthus reaction
A hypersensitivity reaction type III disease that is characterized by local vasculitis, has symptom pain, edema, hemorrhage, or necrosis, and has material basis in deposition of antigen-antibody immune complexes in vascular or serosal walls.
Identifier: DOID:1556
Synonyms: arthus phenomenon; arthus type urticaria
Parent terms: is a hypersensitivity reaction type III disease
